Set: MBD3 35695185 ChIP-Seq nicBasalRootGanglia Mouse Embryo (part 1 of 2)
Species: Mus musculus
Database: Enrichr library ChEA 2022
Study: PMID:35695185
Set type: target genes near binding peaks of a transcription factor in ChIP experiments
Resource: https://maayanlab.cloud/chea3/

Genes (3656):
Ttc3, Cdkl3, Tgfb2, Dse, Ttyh1, Phlpp1, Klhl21, Gpr137, Asf1a, Ryr2, Golga5, Resf1, Fbn1, Smc5, Gamt, Sdhb, Brms1l, Tsn, Taok3, Map1b, Tns2, Slc11a2, Brsk1, Abca3, Trank1,
Kat2b, Ppm1a, Shisal1, Cdan1, Tmem132d, Tpgs2, Gria2, Gde1, Bambi, Nmnat3, Zdhhc2, Rad9b, Abcb6, Nup210, Eid1, Natd1, Uck2, Spag4, Ing3, Pcdh7, Gnas, Pink1, Pawr, Wnk2, Dnm3,
Coxfa4, Stub1, Rims4, Slain2, Fzd1, Gfer, Hrh2, Eif2ak3, Pi4k2a, Tmem150a, Lca5, Ndufaf4, Gtf2a1, Fis1, Endog, Pdk3, Slc35d3, Cfap61, Rgs3, Lypd1, Galnt1, Socs2, Atg10, Got1, Tcp11,
Setd6, Nadk, Tgfbr1, Pld5, Rdh10, Frzb, Lemd2, Simc1, Gabbr1, Dctd, Crocc, Cep85, Ndufa12, Snrpd3, Mbp, Casd1, Hcn1, Dmtn, Adsl, Hdlbp, Col25a1, Prpf40a, Tmtc1, Macroh2a1, Cbln2,
Lgi3, Mars2, Psen1, Slc30a9, Alkbh6, Ube2g1, Coro2b, Shq1, Gtpbp4, Psmd8, Sema4a, Pnpla2, Aig1, Sez6l, Lrfn4, Slc30a10, Il3ra, Amfr, Snx18, Pus1, Tmem123, Cux2, Man2a2, Ugdh, Mypop, Reln,
Slc22a5, Gck, Syt5, Mta3, Slit2, Elavl2, Kifc2, Sergef, Syt9, Megf8, Fbxl7, Tjp2, Inpp4b, Cdk4, Apeh, Gtpbp6, Rps6ka3, Rimkla, Pcid2, Rnpepl1, Hsbp1l1, Hyal2, Ncam2, Snx9, Cacnb4,
Dhcr24, Phf3, Gcnt4, Dusp26, Bbs10, Bend4, Gprc5c, Aldh5a1, Itprid2, Ocel1, Homez, Hnrnph3, Tigar, Pard6g, Wdr90, Sgms1, Tanc1, Herpud2, Nanos1, Dtx4, Exd1, Gabrb2, Mrps28, Oxa1l, Fam222a,
Tbc1d30, Plcb1, Rhob, Cadm2, Arnt2, Zfr, Rdh11, Glis1, Sdf4, Llph, Lman1, Polg, Insyn1, Ndst3, Pcyox1, Jmjd6, Rgl2, Ccar1, Kcnj4, Tmcc3, Zc3h4, Kcnb1, Slc16a12, Fbxo3, Paf1,
Stk10, Pipox, Cic, Tufm, Dynll2, Snx8, Plekho1, Fa2h, Faah, Cog1, Lyzl4, Armcx2, Ap1s2, Prdx5, Ptpn12, Syt1, Susd4, Plcd1, Sh3d19, Efna2, St3gal6, Cul1, Rab1a, Kdg4, Ptov1, Hdgfl2,
Bcl10, Plxnc1, Set, Rfx3, Taf5l, Mmp17, Ppp1r12a, Fbxo31, Chst2, Dok6, Cdh8, Lap3, Wasf3, Elavl1, Eif2a, Pik3ca, Ubxn11, Mkrn1, Amotl2, Pou2f2, Atp6v1h, Arcn1, Upp1, Adrm1, Kif5b,
Kif26a, Cat, Plxna4, Phlda1, Olfm3, Mus81, St8sia3, Add3, Epdr1, Jam2, Tmem165, Larp1b, Arhgef28, Ric8a, Hfm1, Mrps15, Cnot12, Carmil3, Sema4b, Tapt1, Ext1, Mafb, Vdac1, Slc29a2, Dgka,
Ppp3cc, Ntrk2, Nudt19, Rbl1, Dpysl5, Rps6ka2, Tspan14, Ppp1r15a, Mettl25, Cd47, Flad1, Bend5, Mepce, Nt5c2, Keap1, Bet1l, Arhgef4, Tgfbr3, Zswim5, St3gal4, Kat5, Gpr3, Rmnd5b, Fam117b, Slc35a2,
Samd10, Enah, Glcci1, Dtx2, Hmgcll1, Lrig2, Klhl32, Fhod1, Kcnu1, Wnt9a, Nbas, Ganab, Ctxn2, Aldh4a1, Tmtc2, Gapvd1, Zfp37, Pdcd10, Mia2, Angel2, Sec22c, Ndrg4, Ndufs8, Srgap3, Rprd1b,
Yaf2, Asb1, Tgfb3, Adgrl3, Itgb3bp, Slc27a1, Tada1, Dusp22, Grin2b, Rnf4, Timcc, Gprc5b, Lmo4, Dixdc1, Spock2, Dennd6b, Nwd1, Pum3, Sytl2, Vash1, Pgbd5, Reep5, Jarid2, Ddx19a, Parp16,
Rcan2, Ngef, Pura, Ccng2, Gtf2i, Tle5, Cdh7, Rad21, Prex1, Slc12a6, Dzip3, Nipal3, Pgr, Tbc1d1, Fancg, Rbbp9, Igsf10, Cacfd1, Lpcat3, Thrb, Hpcal1, Bag2, Eri1, Vamp3, Lpin2,
Hlcs, Sdc3, Hdac11, Akip1, Ube2r2, Steap2, Hdhd3, Lpar2, Rela, Zfand3, Cabp7, Mcm9, Pik3cb, Wtap, Elfn1, Ash2l, Zbtb8os, Scrt1, Zpr1, Nrip1, St6galnac5, Wnt7b, Bag6, Chst10, Tcp11l1,
Ndufaf3, Dnajc15, Sorbs1, Lrp6, Gpt2, Endod1, Zbtb25, Pcdh18, Slc15a4, Nmral1, Phyhipl, St3gal1, Osbpl1a, St3gal3, Ptp4a1, Cpne2, Myo1d, Esrrg, Cfap74, Rassf4, Ctdsp1, Sds, Sgk1, Ing4, Lypla2,
Gtf2e2, Fam124a, Sp1, E2f8, Nova1, Sptlc2, Slc7a1, Slc7a2, Flrt2, Cdh24, Gga1, Lats2, Rufy3, Cd55, Plekhh1, Lrig3, Fstl4, Lrrc32, Gpr12, Ppp1r15b, Tyro3, Hikeshi, Timm13, Cplx1, Taf2, Ipo5,
Plpp1, Slc30a4, Mast4, Asap3, Itch, Mycl, Bola3, Dcph1, Ktn1, Gabbr2, Elovl7, Plxna2, Pyroxd2, Lzts3, Sphk1, Prdx6, Creb3l2, Stxbp1, Nipsnap3b, Phospho1, Npy, Rps14, Reck, Rgmb, Srf,
Ak3, Esyt1, Coprs, Tmem131, Cbr3, Cd276, Msra, Dhrs13, Zbtb12, Zfp36l2, Usp25, Dph3, Cacna1b, Timp3, Sema6d, Shld1, Anp32e, Fam20b, Ccdc6, Eif1b, Dagla, Purg, Xrcc4, Trim7, Slco4a1,
Fads6, Hebp1, Ado, Arhgdig, Sav1, Patj, Grm4, Pxylp1, Atxn2l, Snx5, Kctd2, Ano4, Fdft1, Eya4, Senp6, Scn5a, Tex22, Amacr, Rnf144b, Tuba1b, Kctd1, Il6st, Ccdc66, Prkacb, Mxi1,
Foxp2, Lgals8, Mtmr4, Fgfr1op2, Adgrb3, Phactr4, Vash2, Zfyve16, Ank2, Sgms2, Galnt14, Nhlrc1, B3galnt1, Thbs3, Dennd4b, St18, Mpv17, Gatc, Mpzl1, Ssbp3, Slc1a1, Ung, Vps26c, Fmc1, Ppp1r13b,
Slc26a2, Speg, Lgmn, Pcdh1, Khdrbs3, Golim4, Slc37a3, Orai1, Yeats2, Cotl1, Hsd17b7, Dpysl3, Reep6, Rala, Stat5b, Hhipl1, Nt5dc2, Elf2, Gpr150, Zmiz1, Rpgr, Wdr41, Gse1, Cry1, Trip10,
Vamp4, Rab33b, Dlgap4, Cfap36, Camsap1, Nsun2, Sh3bp2, Nfkbid, Cul5, Tmem176b, Mier3, Ccny, Itsn2, Ankrd39, Arhgef26, Herc3, Gxylt2, Runx3, Aven, Brinp1, Slc31a1, Etv5, Ssbp2, Abcg1, Pex11a,
Prtg, Bin1, Rnf139, Pgpep1, Lmo2, Lpcat4, Mboat2, Afg3l2, Jazf1, Mycn, Relt, Aff3, Ugcg, Unc13a, Dmrt3, Dnmt3a, Prx, Slc38a2, Selenoo, Aldh2, Atg2a, Heca, Usp4, Babam2, Gli2, Cntnap2,
Sdk1, Pltp, Cdc14b, Cdon, Nrg3, Zbtb2, Afg2b, Ppp1r18, Rgs22, Midn, Sez6l2, Homer1, Zc3h12c, Radil, Slc35a5, Rbm38, Rbms1, Klf5, Ccdc158, Fblim1, Kif21b, Rbck1, Ndst1, Dock9, Pop5,
Wwp1, Stard6, Apba1, Atp2b1, Pwwp2b, Naa60, Rnf170, Gpsm2, Uros, Tspan15, Zzz3, Mast1, Pard3, Ubtf, Mbnl1, Atxn7, Tiam2, Mapk4, Msc, Dcbld1, Cox17, Chrna7, Ifngr1, Guf1, Pim3,
Prkaca, Suox, Ywhag, Dync1li1, Thsd7b, E2f7, Snx6, Bcl2l1, Oxsr1, Rbm4, Isyna1, Bhlhe22, Slc25a10, Birc2, Rras2, Mcl1, Papss2, Lonp2, Cog3, Nf1, Ints8, Usp6nl, Klc1, Erh, Rab11fip1,
Mex3b, Rxylt1, Phkg2, Slc4a4, Schip1, Dpf1, Syndig1, Hipk1, Tmem120b, Bmi1, Smarcd1, Snapc2, Tmem179, Klhl29, Acadvl, Trio, Pkd2, Syngr1, B3galnt2, Ccser2, Smagp, Tcf20, Rbpj, Tsen34, Ubp1,
Prkra, Pcbp2, Ece1, Aff2, Slc35b2, Zfyve9, Ccdc117, Hmgcs1, Mreg, Adprh, Tmem260, Pofut1, Tmem64, Smim14, Ephb6, Efcc1, Ptbp1, Il15ra, Rad50, Agbl5, Malt1, Twsg1, Mrpl4, Tmem98, Rnf138,
Brd3os, Patl1, Tbc1d4, Phactr2, Hivep3, Apbb2, Sfrp2, Litaf, Stard10, Cbx5, Ptpn13, Zfp64, Fastk, Mbd6, Unc5b, Unkl, Tmcc1, Fbxl15, Tns3, Ppp1r3b, Sgpl1, Pkn2, Pth1r, Kcnip1, Hnrnpf,
Igsf3, Pkm, Pan3, Gls, Gls2, Mcmbp, Hspg2, Dab2ip, Slc7a6, Trnau1ap, Cttnbp2, Tasp1, Dck, Mier2, Whamm, Wdcp, Rims3, Ikzf4, Tmem168, P3h2, Xylt1, Etnk1, Eif2b4, Olig1, Med14, Tdrd7,
Rfx8, Magi2, Col2a1, Galntl6, Brwd1, Wfs1, Socs6, Srgap1, Rassf2, Irf1, Bsn, Abat, Lpin1, Ppa1, Abcc4, B3gnt7, Hira, Rasa2, Itgav, Cmip, Agpat1, Tpd52, Rfwd3, Ppp3ca, Fbxl4,
Pip5k1b, Shd, Wipf2, Ptpn11, Slc35d1, Epha6, Ttll11, Plekhg1, Naaladl2, Ptprj, Npbwr1, Tent2, Lonrf2, Wdr55, Ttc39a, Fam13b, Cox5b, Igf1r, Zbtb46, Galnt18, Pwwp2a, Ggh, Stim1, Gfod1, Map3k14,
Slc39a13, Armc1, Ube2n, Higd2a, Ptbp3, Arl3, Pafah1b3, Fut9, Stac, Rapgef5, Tbcel, Plod2, Nck1, Erbb4, Sack1f, Jade1, Draxin, Usp13, Fndc3a, Stat3, Clic4, Kcnv1, Cdc14a, Nfkb1, Gatad1,
Cep120, Apc2, Ift88, Marchf9, Erc2, Zfp3, Osbpl2, Sugct, Adarb1, Atp8b1, Cers6, Mob3b, Pold4, Arrb1, Gpr45, Sptb, Plekha7, Perp, Maz, Mdga1, Dgkh, Galnt13, Ube2ql1, Prdm4, Rnf19b,
Ttpal, Gsk3b, Comtd1, Afap1, Lhx6, Fkbp1a, Dpf3, Dennd3, Eml5, Pygo2, Pkdcc, Usf1, Tm2d1, Shmt1, Atp11a, Flywch2, Dusp2, Igsf21, Prcp, Gipc2, Slitrk5, Ccdc171, Fhl2, Ldha, Fam167a,
Gsdme, Spice1, Grik3, Abhd10, Fcho2, Chd5, Ptprt, Trib2, Prss23, Six3, Clock, Clcn3, Lin7c, Nyap1, Efna3, Tle4, Plk2, Letm1, Sgpp2, Clint1, Ptpn14, Lrp10, Dgkd, Itpk1, Trmt10c,
Igf2bp2, Eny2, Baz1a, Usp51, Pitpnm3, Ttc21b, St7, Fabp7, Nceh1, Syt16, Btbd3, Wdr25, B4galt1, Nfe2l2, Rcor2, Tacc3, Psmg2, Cnrip1, Vegfb, Tafa2, Slc35a1, Spag9, Kctd13, Stx6, Dlg5,
Foxj3, Wipf1, Mapk9, Poglut2, Stx2, Cebpzos, Glrx5, Nt5m, Sgsm3, Capza1, Cxxc1, Plch2, Sec61a2, Rmnd5a, Cers5, Sdc1, Tial1, Adamts14, Lfng, B4galt5, Ache, Negr1, Fermt2, Limk2, Ttc17,
Insm2, Rere, Rnf145, Tbc1d9, Paqr3, Arhgef11, Fsd1l, Lpp, Plcl2, Lrrfip2, Cep72, E2f5, Chd4, Prkg2, Plxnb2, Tex26, Trafd1, Tmem143, Mindy2, Dnajb5, Pde9a, Ndufb8, Cep164, Rab26, Ndfip2,
Lgr5, Grid2, Cys1, Mapk8, Fzr1, Plekhg2, Cnksr2, Krt10, Chka, Cry2, Kank4, Camk2d, Parm1, Hdhd5, Mme, Arhgef2, Hdac9, Smarcc1, Hps4, Cyld, Map2k5, Repin1, Auts2, Tmem198, Pogz,
Ripk1, Fgf14, Card10, Vps26a, Kif6, Crebrf, Tex2, Proser2, Fah, Klf3, Sh2b3, Pcsk7, Lingo1, Rab34, Ampd3, Neurl1b, Nr6a1, Nop53, Txndc12, Uqcrc2, Ccne1, Phlda3, Rimklb, Tspan12, Gprin1,
Gfpt2, Per3, Vta1, Arv1, Ralyl, Celf4, Vars2, Efnb2, Adamts3, Sema4d, Fgf2, Cdr2l, Abcb10, Robo3, Cdc42ep3, Kif27, Pacsin3, Slc25a29, Grk2, Nr4a1, Ssna1, Rasl11b, Prr16, Rfng, Rps6ka6,
Nfatc1, Pigb, Blvrb, Ifrd2, Cdkn1b, Enox2, Rprd1a, Fam193a, Sdhaf4, Trappc6a, Map7d1, Arid3a, Rel, Smim20, Smco4, Trim9, Rtn4r, Sfxn5, Fndc4, Acbd3, Zeb2, Vps37c, Dcxr, Impdh1, Yipf5,
Dennd5b, Creld2, Zbtb8a, Sgcb, Cd248, Adcy3, Pde1c, Cx3cl1, Lin7b, Prdm11, Mon1b, Tsc22d1, Lsm2, Zdhhc21, Slc16a6, Hs3st1, Samd5, Phc2, Slc25a47, Slc16a1, Asah1, Chrnb2, Flot2, Gdf10, Scube2,
Chrna4, Rapgef6, Nog, Gfra4, Prdm8, Cradd, Mettl9, Itga4, Kpna3, App, Met, Trim32, Agap1, Meis1, Doc2b, Rfx4, Dusp4, Igsf8, Zfp28, Nktr, Sri, Vav2, Pten, Rpl14, Rbm33,
Rb1cc1, Alcam, Sema6b, Serpine2, Stt3b, Ifitm10, Med1, Dtd1, Hint1, Slco3a1, Slc25a33, Cplane2, Sox12, Ift25, Donson, Sipa1l2, Ncoa2, Epb41l5, Dab1, Mterf2, Clcn2, Fbn2, Kcnq2, Cdpf1, Ube2w,
Apbb3, Fign, Spag1, Tmem117, Shroom3, Rbm20, Ro60, Dll1, Bbip1, Magi1, Fbxo36, Jak2, Ncs1, Slc38a3, Limd2, Shisa2, Yeats4, Zscan22, Ipo7, Zdhhc17, Actn1, Nedd4l, Anapc5, Arhgap26, Tonsl,
Sh3gl3, Skap2, Ube2e3, Abhd5, Nipal2, Rgs10, Micall2, Gbx1, Rbfa, Alg12, St8sia6, Pla2g12a, Hsph1, Abcc1, Agrn, Clip4, Ttc39c, Adgrv1, Nfia, Amer1, Cyp11a1, Pdlim5, Rab8a, Pfkfb3, Gabrb3,
Srfbp1, Tcf12, Hdac5, Odf2l, Psmd11, Fam241b, Atp6v1e1, Snrpd1, Chrac1, Arc, Myc, Srcap, Zswim6, Cep68, Socs5, Sall4, Clasp2, Sntb2, Dnmt1, Rpf2, Ddr1, Sigmar1, Tesc, Nsun7, Gaa, Mthfd2l,
Ehbp1, Cemip, Pabpc1, Bmpr1a, Tmem121, Map3k12, Mib1, Rasa1, Zdhhc13, Igfbp3, Epm2a, Chga, Trir, St6galnac6, Abracl, Colgalt1, Lrrc3, Cmtm4, Ccdc142, Pitpna, Ankrd29, Stk25, L3mbtl3, Rab18, Tbpl1,
Sephs1, Lrrc9, Ppp4r4, Gng2, Numa1, Dscaml1, Vrk1, Tmem243, Hivep2, Elp4, Gkap1, Smarcd3, St3gal5, Gna13, Fhod3, Arhgef12, Gatad2a, Usp19, Apoh, Atp1b2, Fbrsl1, Cdx1, Fmnl2, Def8, Lonrf1,
Sobp, Kbtbd11, Chd7, P2ry2, Oaz2, Fbxl12, Zdhhc12, Dleu7, Azin1, Ptpn3, Trps1, Mink1, Rnf149, Stau1, Msmo1, Bmp2k, Bcl7b, Aopep, Trnp1, Bend3, Slc25a39, R3hcc1l, Epc2, Vps37b, Phf1,
Plcxd1, Ppp1r26, Bhlhe40, Myom1, Ndrg1, Ebpl, Ubiad1, Znrf1, Mtfr1l, Zcrb1, Pmm2, Bcl2l11, Coq8b, Uqcrh, Farp1, Asb8, Fance, Prrc1, Mef2d, Mtcl1, Shisal2b, Zfhx3, Tmem65, Smoc1, Nxpe3,
Dmtf1, Nlgn2, Zdhhc20, Upp2, Nsd1, Dlx1, Dipk1c, Xbp1, Ccndbp1, Dll3, Ginm1, Stard7, Rhoc, Tmem131l, Sema7a, Nlk, Rmdn1, Fnta, Kif3c, Sult4a1, Gng4, Tgm4, Cyb5b, Tmem25, Ephb3,
Pcgf5, Nxt2, Tarbp2, Eea1, Wdtc1, Nnat, Tmx4, Tenm3, Mllt10, Slc38a1, Lsm10, Lims1, Zyx, Igfbpl1, Klhdc1, Bok, Phlpp2, Nell2, Kansl1l, Zcchc14, Prr14, Egfl7, Arl2bp, Pald1, Ube2d1,
Prpf4b, Prdx2, Rab11fip4, Chst14, Ppp4r1, Baz1b, Cdk2ap1, Pcsk6, Vwa5b2, Fads3, Stum, Ldlrad4, Rftn1, Qser1, Nat14, Slc22a15, Podxl, Unc79, Lin7a, E2f6, Fut8, Tead3, Pacsin2, Pfkfb2, Map3k5,
Gna11, Irf2bpl, Mims2, Mis18bp1, Ap3b1, Fam171a1, Ppp1r10, N4bp2, Ctnnd2, Spen, Polr3d, Hipk2, Myo5b, Rai1, Dnmt3b, Homer3, Sh3bgrl3, Gabra4, Atl3, Pkp4, Smo, Smox, Egflam, Sorcs3, Kcnk2, Kpnb1,
Igsf9, Vhl, Bcl9l, Ahcyl1, Mtch1, Msi1, Nkiras2, Neurl2, Ccdc3, Apba2, Ctnna1, Ppcs, Naa16, Rnf169, Miga1, Mylk, Tcf24, Adamts19, Klhl2, Ripor2, Prkx, Ppara, Notch1, Cux1, Oprd1,
Pex11g, Nol4, Sfmbt1, Adgrl1, Bhlhe41, Ppp1r14b, Zfp1, Ube2e1, Chst8, Grsf1, Jup, Synj1, Mfn1, Pcgf1, Synm, Scarb1, Gabra5, Mphosph10, Ern1, Nbeal1, Sema6a, Usp24, Marchf11, Gfra1, Pex2,
Gba2, Agpat3, Tbc1d12, Mark4, Slain1, Shc1, Rps6ka5, Abtb1, Oxr1, B4galt4, Unc5d, Lrig1, Cebpb, Polr3h, Ulk3, Slc35g1, Ccdc13, Slc2a8, Lpgat1, Bdh1, Trim59, Prpf38b, Ints10, Ica1l, Smarca2,
Scaf1, Dip2c, Fbh1, Fubp3, Adam12, Cyp20a1, Slc12a5, Rpl13, Togaram1, Slc35c1, Cpeb3, Eif4g3, Map7d2, Nfkbia, Gadd45g, Fndc3b, Med12l, Dlc1, Acsl1, Sowahb, Rbfox2, Kdm1b, Zbtb16, Nwd2, Ehmt2,
Mogs, Ahcyl2, Snx32, Ier5l, Hhat, Kdm2b, Naa40, Acadsb, Klhl36, Pelo, Fdx1, Mgat1, Cldn23, Lingo2, Sipa1l1, Pate2, Habp4, Vps13a, Mtx1, Ciz1, Pcdh15, Fnbp1l, Ogdh, Hspa2, Dync1i1,
Armc8, Tmem8b, Slc22a23, Tex261, Cthrc1, Ankrd17, Adgrl2, Sort1, Rapgef4, Ankrd52, Syne1, Naa35, Igfbp4, Gnai2, Runx1t1, Ubr5, Rpl23, Cdk13, Trim37, Sf1, Derl2, Enpp4, Bbs4, Asl, Mgat4b,
Nfil3, Agps, Eipr1, Map4k5, Ajap1, Msh5, Cblb, Prok2, Mfhas1, Got2, B4galnt1, Pde10a, Znrf3, Chadl, Gpat4, Arrdc2, Washc1, Zc3h7a, Ppp2r2d, Nsmf, Gsr, Igsf9b, Echs1, Hcfc2, Snap91,
Ebf4, Ablim1, Efhc1, Gcc2, Msrb3, Arl4c, Ddit3, Pfkp, Mctp2, Ropn1l, Atmin, Rnf126, Cldn12, Ptprd, Npc1, Kdm2a, Nos1ap, Rbm26, Ccdc88c, Fchsd2, Gnao1, Luzp1, Abhd16a, Ankrd50, Scly,
Uqcc5, Pdzrn3, Abtb2, Foxj2, Sema6c, Fam81a, Mgat5, Cacna2d2, Sec24b, Fancc, Ctcf, Syne2, Ntmt1, Reep3, Mfsd11, Lmbrd1, Herc2, Nt5c3b, Chchd1, Tsku, Fgf9, Nfrkb, Mcur1, Cdyl, Kremen1,
Jag1, Npas3, Atp2a2, Tmem185b, Elk4, Aen, Jdp2, Ankrd44, Sox1, Wdhd1, Pmepa1, Iffo1, Bcr, Gnb4, Hs6st3, Rpia, Mettl21a, Grid1, Hk1, Cfap299, Osbpl6, Btg2, Mfap3l, Lama3, Stox1,
Pafah1b2, Mpg, Acvr1c, Slc25a51, Rad51ap2, Gphn, Dag1, Otub2, Calu, Rasgef1c, Nkain2, Slc24a4, Peli2, Bmf, Ube2q2, Cpt1a, Cnn3, Tnik, Antxr2, Gbe1, Ccdc9b, Chsy3, B3gnt5, Tmem196, Ggt7,
Dda1, Slc19a2, Palld, Llgl1, Tmem268, Mdk, Mpdz, Ctnna3, Inpp1, Nab1, Clk3, Galnt11, Rgs11, Metrnl, Tpbg, Spdyaos, Rbfox3, Snap47, Dut, Slc27a3, Flot1, Slc9a2, Rhoq, Pak6, Spry1, Abhd17b,
Homer2, Colec12, Adcyap1r1, Sall3, Coro6, Zhx2, Ptpmt1, Tubb6, Acbd5, Adgrg6, Nrbp2, Zfand1, Rabgap1, Lrrc1, Gab2, Acvr2a, Gpr27, Cspg5, Lss, Parp6, Sf3b4, Tirap, Ncoa7, Glis2, Shkbp1,
Tle3, Eogt, Ak4, Dnaja2, Syt6, Fbxo17, Rad51d, Arhgap39, Ephb1, Zhx1, Washc4, Grk6, Crybg3, Tmeff1, Cfap69, Shf, Dph6, Slc4a7, Sin3a, Bloc1s3, Yrdc, Cxxc4, Nrep, Paqr9, Plppr4
